Organism: Xenopus laevis
Source: Alliance of Genome Resources disease annotations
Evidence codes: IEA electronic annotation

Associated genes (2):
- pla2g6.S (phospholipase A2 group VI S homeolog): implicated via orthology, IEA based on PLA2G6 (Hsa)
- pla2g6.L (phospholipase A2 group VI L homeolog): implicated via orthology, IEA based on PLA2G6 (Hsa)

Disease: neurodegeneration with brain iron accumulation 2B
A neurodegeneration with brain iron accumulation that has material basis in autosomal recessive inheritance of mutation in the PLA2G6 gene on chromosome 22q13.1.
Identifier: DOID:0110736
Synonyms: atypical neuroaxonal dystrophy; NBIA2B; Neurodegeneration With Brain Iron Accumulation, PLA2G6-Related
Parent terms: is a autosomal recessive disease; is a neurodegeneration with brain iron accumulation
